Organism: Drosophila melanogaster
Source: Alliance of Genome Resources disease annotations
Evidence codes: IEA electronic annotation

Associated genes (1):
- Smn (survival motor neuron): implicated, CEC (Smn<X7>|M{Smn.F70S.FLAG}unspecified) PMID:38664795; CEC (Smn<X7>|M{Smn.G210C.FLAG}unspecified) PMID:38664795; CEC (Smn<X7>|M{Smn.G210V.FLAG}unspecified) PMID:38664795; 8 more | implicated via orthology, IEA based on SMN1 (Hsa), SMN2 (Hsa), Smn1 (Mmu)

Disease: juvenile spinal muscular atrophy
A childhood spinal muscular atrophy that has age of onset after 18 months and is characterized by muscle weakness after early childhood and the ability to stand and walk and that has material basis in homozygous or compound heterozygous mutation in the SMN1 gene on chromosome 5q13.
Identifier: DOID:12376
Synonyms: juvenile muscular atrophy; Kugelberg-Welander disease; Kugelberg-Welander syndrome; KWS; SMA3; SMA III
Parent terms: is a childhood spinal muscular atrophy
